adenine phoshoribosyltransferase deficiency pathway
Homo sapiens, Rat Genome Database Pathway Ontology annotations

An autosomal recessive disorder leading to the formation of urinary stones.

Identifier: PW:0002566
Parent terms: is a inborn error of metabolism pathway; is a urolithiasis pathway
Evidence codes: EXP inferred from experiment

Genes annotated directly: EXP from SMPDB (37):
- GUCY1A2 (guanylate cyclase 1 soluble subunit alpha 2)
- PNP (purine nucleoside phosphorylase)
- PRPS1L1 (phosphoribosyl pyrophosphate synthetase 1 like 1)
- PDE4D (phosphodiesterase 4D)
- GART (phosphoribosylglycinamide formyltransferase, phosphoribosylglycinamide synthetase, phosphoribosylaminoimidazole synthetase)
- ATAD1 (ATPase family AAA domain containing 1)
- NUDT5 (nudix hydrolase 5)
- XDH (xanthine dehydrogenase)
- ITPA (inosine triphosphatase)
- PAICS (phosphoribosylaminoimidazole carboxylase and phosphoribosylaminoimidazolesuccinocarboxamide synthase)
- ATIC (5-aminoimidazole-4-carboxamide ribonucleotide formyltransferase/IMP cyclohydrolase)
- ADSL (adenylosuccinate lyase)
- AMPD1 (adenosine monophosphate deaminase 1)
- GMPS (guanosine monophosphate synthase)
- AK1 (adenylate kinase 1)
- NUDT2 (nudix hydrolase 2)
- NT5C2 (5'-nucleotidase, cytosolic II)
- NME6 (NME/NM23 nucleoside diphosphate kinase 6)
- RRM2 (ribonucleotide reductase regulatory subunit M2)
- ADA (adenosine deaminase)
- PDE10A (phosphodiesterase 10A)
- GUCY1B1 (guanylate cyclase 1 soluble subunit beta 1)
- GUK1 (guanylate kinase 1)
- ADSS2 (adenylosuccinate synthase 2)
- ENTPD5 (ectonucleoside triphosphate diphosphohydrolase 5)
- DGUOK (deoxyguanosine kinase)
- ADCY10 (adenylate cyclase 10)
- TXN (thioredoxin)
- APRT (adenine phosphoribosyltransferase)
- PPAT (phosphoribosyl pyrophosphate amidotransferase)
- PFAS (phosphoribosylformylglycinamidine synthase)
- ENTPD8 (ectonucleoside triphosphate diphosphohydrolase 8)
- GDA (guanine deaminase)
- GMPR (guanosine monophosphate reductase)
- RRM1 (ribonucleotide reductase catalytic subunit M1)
- HPRT1 (hypoxanthine phosphoribosyltransferase 1)
- IMPDH1 (inosine monophosphate dehydrogenase 1)
